Organism: Homo sapiens
Source: DSigDB
Evidence: Therapeutic Target Database

Inhibitor (5):
- CDK2 (cyclin dependent kinase 2)
- CHUK (component of inhibitor of nuclear factor kappa B kinase complex)
- MAPK10 (mitogen-activated protein kinase 10)
- MAPK8 (mitogen-activated protein kinase 8)
- MAPK9 (mitogen-activated protein kinase 9)

Compound: Kinome_3019
